Organism: Homo sapiens
Source: Enrichr library Jensen COMPARTMENTS
Set type: proteins located in a subcellular compartment
Resource: http://compartments.jensenlab.org/

Genes (62):
ADCYAP1 AGRP BDNF BICD1 CALCR CARTPT CCKAR CD82 CXCL11 CYP4F22 F12 FOXG1 GBGT1 GRN GSTO1 HSPB6 HVCN1 INS IP6K1 IP6K2 LAX1 LEP LIPN LRP5 LXN
MARVELD1 MC1R MC2R MC3R MC4R MC5R MTRNR2L4 MYDGF NDUFB8 NLE1 NPL NPS NPY NPY5R NR3C2 OXTR PCSK5 PCSK7 POMC PRLH PTGES RAD51 RAD52 SEMA4C SMC5
SMC6 SP3 SP6 SWSAP1 TMEM176B TOP3A TOPORS TRIM37 UBE2V2 WDFY2 XIRP1 ZBP1

Gene list: Shu complex
